Gene set: CSDE1
Species: Homo sapiens
Database: Enrichr library Enrichr Submissions TF-Gene Coocurrence
Set type: genes that most often occur with a transcription factor in gene lists submitted by users
Resource: http://amp.pharm.mssm.edu/Enrichr

Genes (299):
ACLY, ACTB, ACTG1, ACTR2, ACTR3, AHNAK, ALDOA, ANXA2, ANXA5, APP, ARF1, ARF4, ARPC2, ATP1A1, ATP1B1, ATP2A2, ATP5F1A, ATP5F1B, ATP5F1C, ATP5PB, B2M, BCLAF1, BHLHE40, BTF3, BZW1,
CALM1, CALM2, CALR, CANX, CAPRIN1, CBX3, CCNI, CCT2, CCT3, CCT4, CCT5, CCT6A, CCT7, CCT8, CDC42, CFL1, CLTC, CNBP, COX4I1, CS, CTDSP2, CTNNB1, DBI, DDOST, DDR2,
DDX17, DDX21, DDX3X, DDX5, DDX6, DEK, DHX15, DNAJA1, DPYSL2, DSTN, DYNC1H1, DYNLL1, EEF1A1, EEF1B2, EEF1D, EEF1G, EEF2, EIF1, EIF2S2, EIF3A, EIF3D, EIF3E, EIF3F, EIF3H, EIF3L,
EIF4A1, EIF4A2, EIF4B, EIF4G1, EIF4G2, EIF4H, EIF5, EIF5A, ENO1, EPRS1, FAU, FTH1, G3BP1, G3BP2, GAPDH, GDI2, GHITM, GLUL, GNAS, GNB1, GPI, GPX4, H2AZ1, H3-3B, HDLBP,
HINT1, HMGB1, HNRNPA1, HNRNPA2B1, HNRNPAB, HNRNPC, HNRNPD, HNRNPDL, HNRNPF, HNRNPH1, HNRNPK, HNRNPM, HNRNPR, HNRNPU, HSP90AA1, HSP90AB1, HSP90B1, HSPA5, HSPA8, HSPA9, HSPB1, HSPD1, HSPH1, ILF2, ITGB1,
ITM2B, ITM2C, KIF5B, KPNB1, KTN1, LAMP1, LAPTM4A, LDHA, LDHB, LGALS1, MAT2A, MATR3, MBNL1, MDH2, MORF4L1, MORF4L2, MRPS12, MRPS7, MYH9, MYL6, NACA, NAP1L1, NARS1, NCKAP1, NCOA3,
NONO, NPM1, NUCKS1, NUCLEOLIN, P4HB, PABPC1, PARK7, PCBP1, PCBP2, PDIA3, PDIA6, PEBP1, PFN1, PGK1, PKM, PPIA, PPIB, PPP1CB, PRDX1, PRDX6, PRKAR1A, PRNP, PRRC2C, PSAP, PSMA7,
PSMD2, PTGES3, PTMA, PTP4A2, RAC1, RACK1, RAN, RBBP7, RBM3, RBM39, RHOA, RPL10, RPL10A, RPL11, RPL12, RPL13, RPL13A, RPL14, RPL15, RPL17, RPL18, RPL19, RPL21, RPL22, RPL23,
RPL23A, RPL24, RPL26, RPL27, RPL27A, RPL28, RPL3, RPL30, RPL31, RPL32, RPL34, RPL35, RPL37A, RPL38, RPL4, RPL5, RPL6, RPL7, RPL7A, RPL8, RPL9, RPLP0, RPLP1, RPLP2, RPN2,
RPS10, RPS11, RPS13, RPS14, RPS15, RPS15A, RPS16, RPS17, RPS18, RPS19, RPS2, RPS20, RPS21, RPS23, RPS24, RPS25, RPS26, RPS27A, RPS29, RPS3, RPS4X, RPS5, RPS6, RPS8, RPS9,
RPSA, RTN4, SDCBP, SERBP1, SET, SF3B1, SFPQ, SKP1, SLC25A3, SLC25A5, SLC38A2, SOD1, SPTBN1, SQSTM1, SRP14, SRRM2, SRSF1, SRSF2, SRSF3, ST13, STRAP, SUB1, SYNCRIP, TCP1, TFRC,
TMBIM6, TMED2, TPI1, TPM3, TPT1, TRAF3, TUBA1A, TUBA1B, TUBB, TXNIP, UBC, UBE2D3, UQCRC2, VCP, VDAC1, VDAC2, VIM, YBX1, YBX3, YWHAB, YWHAE, YWHAG, YWHAQ, YWHAZ
